Organism: Homo sapiens
Source: Gene Ontology annotations
Aspect: biological process
Evidence codes: IBA biological aspect of ancestor; IDA direct assay; IEA electronic annotation; ISS sequence or structural similarity

Genes annotated directly (5):
- POU5F1 (POU class 5 homeobox 1): acts upstream of or within, IDA PMID:20713518
- SOX2 (SRY-box transcription factor 2): acts upstream of or within, IDA PMID:21245162
- NANOG (Nanog homeobox): acts upstream of or within, IDA PMID:20713518
- EOMES (eomesodermin): involved in, IBA
- SOX17 (SRY-box transcription factor 17): involved in, ISS (part of cardiogenic plate morphogenesis; part of embryonic heart tube morphogenesis; part of embryonic foregut morphogenesis; part of endodermal digestive tract morphogenesis); IEA

GO term: endodermal cell fate specification
The cell fate determination process that results in a cell becoming capable of differentiating autonomously into an endoderm cell in an environment that is neutral with respect to the developmental pathway; upon specification, the cell fate can be reversed.
Identifier: GO:0001714
Synonyms: endoderm cell fate specification
Parent terms: is a cell fate specification; part of endodermal cell fate commitment
